Organism: Homo sapiens
Source: Harmonizome dataset GO Biological Process Annotations 2025
Set type: biological process
Association: gene-biological process associations from curated gene annotations
Measurement: association by literature curation

Genes (84):
FZD10, LRP5, WNT7B, WNT6, AXIN2, WNT11, TMEM67, WNT1, TCF7, SFRP1, DVL3, WNT8A, RAB5A, GPC4, FZD6, CSNK1A1, NR4A2, FZD7, FZD4, PKD1, RYK, FRAT2, FZD2, RARG, DVL2,
KLHL12, CCDC88C, BCL9L, WNT2, WNT5A, DDX3X, GATA3, ARL6, WNT2B, NXN, GSK3B, WNT7A, FZD8, WNT16, FRZB, SFRP5, BCL9, FRAT1, PRKD2, WNT3A, SFRP4, DVL1, WNT9A, CELSR2, LEF1,
TCF7L1, LRRK2, PORCN, STRN, FZD5, FERMT2, DIXDC1, SIAH1, WNT4, SNAI1, CAV1, NCOA3, WNT10A, ADGRA2, WNT10B, VPS35, WNT5B, WNT9B, USP34, CD24, CPE, PLCG2, WNT8B, CTNNB1, MYOC,
FZD9, CSNK1E, SIAH2, SFRP2, LRP6, JUP, WNT3, TCF7L2, FZD1

Set: Wnt signaling pathway
The series of molecular signals initiated by binding of a Wnt protein to a frizzled family receptor on the surface of the target cell and ending with a change in cell state. (Gene Ontology, GO_0016055)
Link: http://amigo.geneontology.org/amigo/term/GO:0016055
